GO term: postsynaptic neurotransmitter receptor diffusion trapping
Species: Macaca mulatta
Database: Gene Ontology annotations
Description: The process by which diffusing neurotransmitter receptor becomes trapped at the postsynaptic specialization membrane. This is typically due to interaction with components of the post-synaptic specialization.
Identifier: GO:0098970
Parent terms: is a receptor localization to synapse; is a regulation of postsynaptic membrane neurotransmitter receptor levels; is a neurotransmitter receptor diffusion trapping
Aspect: biological process
Evidence codes: IBA biological aspect of ancestor; IEA electronic annotation

Genes annotated directly (2):
- CACNG2 (calcium voltage-gated channel auxiliary subunit gamma 2): involved in, IBA; IEA
- SHISA6 (shisa family member 6): involved in, IEA

Genes annotated directly: involved in, IBA (5):
- CACNG3 (calcium voltage-gated channel auxiliary subunit gamma 3)
- CACNG4 (calcium voltage-gated channel auxiliary subunit gamma 4)
- CACNG5 (calcium voltage-gated channel auxiliary subunit gamma 5)
- CACNG7 (calcium voltage-gated channel auxiliary subunit gamma 7)
- CACNG8 (calcium voltage-gated channel auxiliary subunit gamma 8)
